Pathway: ranitidine pharmacodynamics pathway
Species: Homo sapiens
Database: Rat Genome Database Pathway Ontology annotations
Description: The pathway of ranitidine-target interaction and of the biochemical or physiological responses to drug. The drug is a specific antagonist H2 receptor and it is used for the treatment of various acid disorders. Genetic variations can cause differences in the response of the organism to the drug.
Identifier: PW:0001845
Parent terms: is a ranitidine drug pathway
Evidence codes: EXP inferred from experiment

Genes annotated directly: EXP from SMPDB (11):
- ATP4A (ATPase H+/K+ transporting subunit alpha)
- ATP4B (ATPase H+/K+ transporting subunit beta)
- CA1 (carbonic anhydrase 1)
- CCKBR (cholecystokinin B receptor)
- CHRM3 (cholinergic receptor muscarinic 3)
- CLIC2 (CLIC family member 2)
- GAST (gastrin)
- HRH2 (histamine receptor H2)
- SLC26A3 (solute carrier family 26 member 3)
- SST (somatostatin)
- SSTR4 (somatostatin receptor 4)
